response to amino acid
Homo sapiens, miEAA, miRPathDB GO Biological process mature

microRNAs (23):
hsa-miR-30a-5p, hsa-miR-200a-3p, hsa-miR-133a-3p, hsa-miR-34a-5p, hsa-let-7c-5p, hsa-miR-200b-3p, hsa-miR-203a-3p, hsa-miR-133b, hsa-miR-155-5p, hsa-miR-29c-3p, hsa-miR-205-5p, hsa-miR-29c-5p, hsa-miR-145-5p, hsa-miR-29a-3p, hsa-miR-29b-3p, hsa-miR-101-3p, hsa-miR-143-3p, hsa-miR-34c-5p, hsa-miR-33b-5p, hsa-miR-221-3p, hsa-miR-125a-5p, hsa-miR-21-5p, hsa-miR-200c-3p
